Organism: Homo sapiens
Source: Gene Ontology annotations
Aspect: biological process
Evidence codes: IEA electronic annotation; ISS sequence or structural similarity

Genes annotated directly (1):
- SEC61A1 (SEC61 translocon subunit alpha 1): involved in, ISS; IEA

Further genes annotated to more specific terms (1):
HNF1B

GO term: pronephric nephron development
The process whose specific outcome is the progression of the pronephric nephron over time, from its formation to the mature structure. A pronephric nephron is the functional unit of the pronephros.
Identifier: GO:0039019
Parent terms: is a nephron development; part of pronephros development
Child terms with annotated genes: pronephric nephron tubule development (1)
